Organism: Homo sapiens
Source: Enrichr library lncHUB lncRNA Co-Expression
Set type: genes whose expression correlates most with the named gene across public RNA-seq samples
Resource: https://amp.pharm.mssm.edu/lnchub/

Genes (100):
- ARL17A (ARF like GTPase 17A)
- ARL17B (ARF like GTPase 17B)
- ARRDC5 (arrestin domain containing 5)
- ATG16L2 (autophagy related 16 like 2)
- ATP8B4 (ATPase phospholipid transporting 8B4 (putative))
- BAHCC1 (BAH domain and coiled-coil containing 1)
- BTBD18 (BTB domain containing 18)
- C11orf21 (chromosome 11 open reading frame 21)
- C20orf203 (chromosome 20 open reading frame 203)
- CARD8 (caspase recruitment domain family member 8)
- CARF (calcium responsive transcription factor)
- CCDC200 (coiled-coil domain containing 200)
- CCDC62 (coiled-coil domain containing 62)
- CELF2 (CUGBP Elav-like family member 2)
- CNTRL (centriolin)
- COL24A1 (collagen type XXIV alpha 1 chain)
- DDX17 (DEAD-box helicase 17)
- DNAH1 (dynein axonemal heavy chain 1)
- DNHD1 (dynein heavy chain domain 1)
- EBLN2 (endogenous Bornavirus like nucleoprotein 2)
- FAM186B (family with sequence similarity 186 member B)
- FAM228B (family with sequence similarity 228 member B)
- FAM229A (family with sequence similarity 229 member A)
- FAM78A (family with sequence similarity 78 member A)
- FLT3 (fms related receptor tyrosine kinase 3)
- GAB3 (GRB2 associated binding protein 3)
- GAPT (GRB2 binding adaptor protein, transmembrane)
- GOLGA8H (golgin A8 family member H)
- GOLGA8J (golgin A8 family member J)
- GOLGA8K (golgin A8 family member K)
- GOLGA8N (golgin A8 family member N)
- GOLGA8O (golgin A8 family member O)
- GOLGA8Q (golgin A8 family member Q)
- GOLGA8R (golgin A8 family member R)
- GOLGA8T (golgin A8 family member T)
- HNRNPH1 (heterogeneous nuclear ribonucleoprotein H1)
- HSH2D (hematopoietic SH2 domain containing)
- IKZF1 (IKAROS family zinc finger 1)
- INPP5D (inositol polyphosphate-5-phosphatase D)
- IRGM (immunity related GTPase M)
- LENG8 (leukocyte receptor cluster member 8)
- LINGO3 (leucine rich repeat and Ig domain containing 3)
- LRRC37A (leucine rich repeat containing 37A)
- LRRC37A2 (leucine rich repeat containing 37 member A2)
- LRRC37B (leucine rich repeat containing 37B)
- LUC7L3 (LUC7 like 3 pre-mRNA splicing factor)
- LY6G5B (lymphocyte antigen 6 family member G5B)
- LYL1 (LYL1 basic helix-loop-helix family member)
- MDM4 (MDM4 regulator of p53)
- MSH5 (mutS homolog 5)
- MYO15B (myosin XVB)
- N4BP2L2 (NEDD4 binding protein 2 like 2)
- NFE2 (nuclear factor, erythroid 2)
- NKTR (natural killer cell triggering receptor)
- NPIPB2 (nuclear pore complex interacting protein family member B2)
- NPIPB5 (nuclear pore complex interacting protein family member B5)
- NPIPB6 (nuclear pore complex interacting protein family member B6)
- NPIPB8 (nuclear pore complex interacting protein family member B8)
- NPIPB9 (nuclear pore complex interacting protein family member B9)
- OGT (O-linked N-acetylglucosamine (GlcNAc) transferase)
- P2RX1 (purinergic receptor P2X 1)
- P2RY8 (P2Y receptor family member 8)
- PAN3 (poly(A) specific ribonuclease subunit PAN3)
- PARVG (parvin gamma)
- PGBD4 (piggyBac transposable element derived 4)
- PLCB2 (phospholipase C beta 2)
- PNISR (PNN interacting serine and arginine rich protein)
- POLG2 (DNA polymerase gamma 2, accessory subunit)
- PPP1R3E (protein phosphatase 1 regulatory subunit 3E)
- PRAM1 (PML-RARA regulated adaptor molecule 1)
- RAB37 (RAB37, member RAS oncogene family)
- RASGRP2 (RAS guanyl releasing protein 2)
- RBM26 (RNA binding motif protein 26)
- RBM5 (RNA binding motif protein 5)
- RFXAP (regulatory factor X associated protein)
- RGL4 (ral guanine nucleotide dissociation stimulator like 4)
- RNASEH2B (ribonuclease H2 subunit B)
- RNF220 (ring finger protein 220)
- RSKR (ribosomal protein S6 kinase related)
- S100Z (S100 calcium binding protein Z)
- SATB1 (SATB homeobox 1)
- SEC31B (SEC31 homolog B, COPII component)
- SPDYE9 (speedy/RINGO cell cycle regulator family member E9)
- SPN (sialophorin)
- SPNS3 (SPNS lysolipid transporter 3, sphingosine-1-phosphate (putative))
- SUGP2 (SURP and G-patch domain containing 2)
- TAS2R10 (taste 2 receptor member 10)
- TEX52 (testis expressed 52)
- TSPAN32 (tetraspanin 32)
- TSSK3 (testis specific serine kinase 3)
- TSSK4 (testis specific serine kinase 4)
- TTC24 (tetratricopeptide repeat domain 24)
- TTLL3 (tubulin tyrosine ligase like 3)
- WDFY2 (WD repeat and FYVE domain containing 2)
- ZNF169 (zinc finger protein 169)
- ZNF333 (zinc finger protein 333)
- ZNF439 (zinc finger protein 439)
- ZNF445 (zinc finger protein 445)
- ZNF660 (zinc finger protein 660)
- ZNF70 (zinc finger protein 70)

Gene list: PAN3-AS1
